Organism: Homo sapiens
Source: ChEA3 tissue library, endocrine glands
Content: genes co-expressed with the factor in samples of this tissue

Co-expressed genes (300):
DUXAP7, TBPL2, CACNA1F, ADGRG4, CYP4F22, CTD-2301A4.1, RP11-280O24.3, RP11-560G2.2, DCC, ZNF584, KCNC2, TRPM8, RP11-69M1.3, RP11-522B15.6, GGTA1P, CHRM2, RP11-606M12.1, UTS2B, RP11-745A24.2, SRRD, RP11-254B13.4, MYT1L, GCC1, LYSET, NUCLEOLINP1,
MSANTD1, KLRG1, TACR2, TUBBP1, ZDHHC12, CTC-512J14.7, GADD45G, B9D1, CD180, FAM174C, DAMA-236L13.20, C4BPA, CHEK2, MTCO1P14, ZNF321P, MTX1, DECR2, DHRS7B, RP11-209A2.1, VMAC, GMEB1, ENTREP3, CHL1, SCHIP1, CACNA1G,
HNRNPA1P40, RP11-404O13.4, MYB, TMEM67, ALDH8A1, GPR12, ELOCP33, TLR6, TBC1D27P, GRIA3, DADB-127H9.10, SYT9, PPP1R14A, SCML4, CA14, NDUFA8, MRPL24, TNFRSF17, GOLGA6L22, RP11-382D8.5, ICA1L, CXorf38, DNASE1L3, TNIP3, ZNF90P1,
MRPS9, TMEM156, MYOZ3, ACTG1P17, SLC38A9, RP11-475C16.1, ASB18, CTD-2184D3.1, CTD-2545G14.7, WASH2P, TFIP11, MRPL14, CD2BP2, OAS1, RP11-503N18.5, CCDC157, HSD17B2, GFRAL, CSNK2B, MICOS13, ZNF425, PIGW, SLC23A3, RNASEH2C, ZNF660,
RP11-353H3.1, ATP1B4, PITPNA, CCDC167, RIMKLA, B3GNT4, PHKG2, ZNF18, RTL8C, DCAKD, HFE, TEDDM1, RP3-370M22.8, DHX29, USP38, POLN, AURKAIP1, SLC61A1, BCL2L15, AC073065.3, RP11-134G8.6, RP11-124D2.7, RP11-386I23.1, KIAA2012, SAMD15,
SYT17, CTD-2062F14.2, ANKRD62, GADL1, P4HA3, WASL, RPSAP15, RPL29P19, ZNF169, SEC14L3, AC006386.1, AC012005.1, CACNB4, FDPSP8, RP11-465B22.3, RP11-270M14.1, MIS12, LYRM7, MTRNR2L7, HMGB1P39, NDUFAF3, HYLS1, COMMD3, ARMH4, FAM216A,
OSBPL6, WDR89, AC129778.2, HDAC4, ZNF215, TMPRSS3, MTCO2P12, DGUOK, DPY19L2P2, SPAAR, ZNF404, ACSS2, COL21A1, SLC30A10, RASL10B, RP11-15G8.1, NPAS3, OSTC, CTD-2026D20.3, SH2D3A, SPRYD7, SYTL4, NFKB1, MRE11, NALF1,
KLF4, HDHD5, SNRPA1, IAPP, STAC2, TP53I13, ZNF774, MOV10L1, CORO7, FAM204A, ROCK1P1, RP11-425L10.1, NGEF, PRR19, ZNF396, COMMD3-BMI1, RP11-10O17.1, ERI3, RPL13P12, RP11-352E6.2, AMPD3, RPL13P2, HSD3B7, RP5-994D16.11, RP11-848P1.9,
GPALPP1, NDN, OPRK1, FXN, PSMA1, ZNF780A, RPSAP75, GPR173, SSR2, CA5A, WDR54, TRIM34, FLAD1, ZNF493, RRM2, UQCRHL, KRT18P59, CTD-2192J16.15, CFAP97D1, TIMM21, BEND2, POU5F1, DMGDH, CTD-3035D6.1, CNPY4,
PLXDC1, DLEU1, ST3GAL2, SELENOH, METTL8, BGN, ZNF684, HSD17B13, PAG1, RALBP1, CCDC117, CFAP74, DNAJC7, RPLP0P2, EIF4E2, RP1-283E3.4, UQCRH, EFCAB12, ZNF7, SLC25A33, C4BPB, RNF125, HSPD1P6, L1TD1, A1BG,
CHAF1B, FABP2, ALKBH4, GABRA2, ARSB, SARDH, CTSW, FAM180A, ZNF284, DHODH, TMIGD2, NOS1, ADD2, NSUN5P2, DNAJC24, ANKUB1, ZC3H12B, PLEKHG2, RP11-24B13.2, EXTL3, FZD3, STMND1, MLANA, SCAND2P, NAALADL2,
ZNF573, IL1RAP, ZFP92, POLR2D, MTCYBP18, TMEM154, TBCCD1, TMEM17, ZNF707, ATP7A, GABRA3, ARMC10, SIGLEC11, ERVMER34-1, TJAP1, ZBED5, STAG1, ZNF829, KCNG4, EPHA10, AC010886.2, ZNF519, RIC3, NUDT6, SLC25A45

Transcription factor: ZNF492 (zinc finger protein 492)
